GOBP_POSITIVE_REGULATION_OF_UNSATURATED_FATTY_ACID_BIOSYNTHETIC_PROCESS
Mus musculus, MSigDB 2026.2.Mm, GO biological process

positive regulation of unsaturated fatty acid biosynthetic process

Exact source: GO:2001280

Members (14):
Ptgs2, Abcd2, Edn1, Pla2g3, Anxa1, Abcd1, Cd74, Avpr1a, Plaa, Mapk9, Pla2g4a, Il1b, Edn2, Avp
